Relations of Homo sapiens TNFRSF9 in curated interaction databases, through Pathway Commons

TNFRSF9 interacts with AGPAT5 (BioGRID) [PMID 33961781]; ARL5B (BioGRID) [PMID 33961781]; ATP12A (IntAct/BioGRID) [PMID 26186194, 28514442, 33961781]; ATP13A1 (BioGRID) [PMID 33961781]; ATP1A3 (BioGRID) [PMID 33961781]; CERK (IntAct/BioGRID) [PMID 26186194, 28514442, 33961781]; COX16 (BioGRID) [PMID 33961781]; CUX1 (BioGRID) [PMID 33961781]; CYLD (BioGRID) [PMID 29296520]; HCCS (BioGRID) [PMID 33961781]; HEATR1 (BioGRID) [PMID 33961781]; LRR1 (BioGRID/HPRD) [PMID 11804328]; METTL9 (BioGRID) [PMID 33961781]; RAD23A (BioGRID) [PMID 19292762]; RHOBTB3 (BioGRID) [PMID 33961781]; SERP1 (IntAct/BioGRID) [PMID 32296183]; SLC39A10 (BioGRID) [PMID 33961781]; SLC39A6 (BioGRID) [PMID 26186194]; SNX11 (IntAct/BioGRID) [PMID 28514442, 33961781]; TMEM192 (BioGRID) [PMID 33961781]; TNFRSF4 (BioGRID/HPRD) [PMID 15941918]; TNFSF9 (IntAct/DIP/BioGRID/HPRD) [PMID 8088337, 13130507, 26186194, 28514442, 33961781]; TRAF1 (BioGRID/HPRD) [PMID 9464265, 9607925, 15941918]; TRAF2 (BioGRID/HPRD) [PMID 9418902, 9464265, 9607925, 10518213, 15941918, 23690480 and 1 more]; TRAF3 (BioGRID/HPRD) [PMID 9464265, 15941918].
TNFRSF9 interacts with TRAF4 (BioGRID) [PMID 15941918]; TRAF5 (BioGRID) [PMID 15941918]; TRIP13 (BioGRID) [PMID 33961781]; WFS1 (BioGRID) [PMID 33961781]; XPO5 (BioGRID) [PMID 33961781].